abnormality of the common coagulation pathway
Homo sapiens, Harmonizome dataset HPO Gene-Disease Associations

An abnormality of blood coagulation, common pathway. (Human Phenotype Ontology, HP_0010990)

Link: http://compbio.charite.de/hpoweb/showterm?id=HP:0010990
Set type: phenotype
Association: gene-phenotype associations by mapping disease genes to disease phenotypes
Measurement: association by data aggregation

Genes (17):
FGG, F10, PRF1, XIAP, VKORC1, LMAN1, STX11, ANO6, FGB, UNC13D, MCFD2, PTPN11, GGCX, F5, F13A1, FGA, F13B
